# side of membrane

Organism: Aspergillus nidulans FGSC A4
Source: Gene Ontology annotations
Aspect: cellular component
Evidence codes: IEA electronic annotation

A cellular component consisting of one leaflet of a membrane bilayer and any protein embedded or anchored in it or attached to its surface.

Genes annotated directly (2):
- ANIA_01287 (protein stoB): located in, IEA
- ANIA_03163 (protein stoA): located in, IEA

Further genes annotated to more specific terms (21):
- ANIA_00836 (D-arabinono-1,4-lactone oxidase)
- ANIA_02180 (protein xprF)
- ANIA_02638 (hexokinase hxkB)
- ANIA_03090 (guanine nucleotide-binding protein subunit alpha ganA)
- ANIA_04255 (hexokinase hxkC)
- ANIA_04388 (ubiquinol--cytochrome-c reductase subunit 7)
- ANIA_05192 (long-chain fatty acid transporter fatA)
- ANIA_05217 (lipid-binding protein pilA)
- ANIA_05877 (long-chain fatty acid transporter fatB)
- ANIA_06649 (long-chain fatty acid transporter fatC)
- ANIA_07310 (putative vacuolar sorting protein SNF7 family protein)
- cwh41 (mannosyl-oligosaccharide glucosidase)
- fadA
- flbA (developmental regulator FlbA)
- ganB
- gpgA (protein gpgA)
- hxkA
- rgsA (protein rgsA)
- rhoA
- sfaD (G protein subunit beta)
- snf7

Identifier: GO:0098552
Parent terms: is a cellular anatomical structure; part of membrane
Child terms with annotated genes: cytoplasmic side of membrane (19); lumenal side of membrane (2)
